Relations of Homo sapiens FLT1 in curated interaction databases, through Pathway Commons

FLT1 interacts with ABCF2 (IntAct/BioGRID) [PMID 35384245]; AIMP1 (IntAct/BioGRID) [PMID 35384245]; ALDH18A1 (IntAct/BioGRID) [PMID 35384245]; ANXA2 (IntAct) [PMID 23063127]; AP3B1 (IntAct/BioGRID) [PMID 35384245]; AP3D1 (IntAct/BioGRID) [PMID 35384245]; APOB (IntAct/BioGRID) [PMID 35384245]; ARF4 (IntAct/BioGRID) [PMID 35384245]; ARF6 (IntAct/BioGRID) [PMID 35384245]; ARHGEF2 (IntAct/BioGRID) [PMID 35384245]; ATR (HPRD) [PMID 10749680]; BANF1 (IntAct/BioGRID) [PMID 35384245]; BAZ1A (IntAct/BioGRID) [PMID 35384245]; BAZ1B (IntAct/BioGRID) [PMID 35384245]; BLM (IntAct/BioGRID) [PMID 35384245]; C1orf54 (BioGRID) [PMID 33961781]; CALM1 (BioGRID) [PMID 35384245]; CALM2 (IntAct/BioGRID) [PMID 35384245]; CALM3 (BioGRID) [PMID 35384245]; CBL (IntAct/BioGRID) [PMID 18273061, 25387128, 36543142]; CCDC137 (IntAct/BioGRID) [PMID 35384245]; CCL3 (BioGRID) [PMID 33961781]; CDK1 (IntAct/BioGRID) [PMID 35384245]; CIP2A (IntAct) [PMID 23063127]; CNP (IntAct/BioGRID) [PMID 35384245].
FLT1 interacts with COQ8A (IntAct/BioGRID) [PMID 35384245]; CRK (IntAct/BioGRID/HPRD) [PMID 9722576, 23397142]; CRKL (IntAct/BioGRID) [PMID 23397142]; CTNNB1 (IntAct/BioGRID/HPRD) [PMID 12920240, 23397142]; DDX19A (IntAct/BioGRID) [PMID 35384245]; DDX27 (IntAct/BioGRID) [PMID 35384245]; DDX47 (IntAct/BioGRID) [PMID 35384245]; DDX54 (IntAct/BioGRID) [PMID 35384245]; DDX56 (IntAct/BioGRID) [PMID 35384245]; DHCR7 (IntAct/BioGRID) [PMID 35384245]; DHX30 (IntAct/BioGRID) [PMID 35384245]; DHX36 (IntAct/BioGRID) [PMID 35384245]; DNAJC9 (IntAct/BioGRID) [PMID 35384245]; DNM2 (IntAct/BioGRID) [PMID 35384245]; DOP1B (IntAct/BioGRID) [PMID 35384245]; DPM1 (IntAct/BioGRID) [PMID 35384245]; DYNC1H1 (IntAct/BioGRID) [PMID 35384245]; DYNC1LI1 (IntAct/BioGRID) [PMID 35384245]; EEA1 (IntAct) [PMID 23799140]; EIF2S1 (IntAct/BioGRID) [PMID 35384245]; EIF2S2 (IntAct/BioGRID) [PMID 35384245]; EMD (IntAct/BioGRID) [PMID 35384245]; ETF1 (IntAct/BioGRID) [PMID 35384245]; FANCI (IntAct/BioGRID) [PMID 35384245]; FBXO2 (BioGRID) [PMID 33961781].
FLT1 interacts with FHL3 (IntAct/BioGRID) [PMID 35384245]; FOXN2 (IntAct) [PMID 31585087]; FYN (IntAct/HPRD) [PMID 12509223]; GCN1 (IntAct/BioGRID) [PMID 35384245]; GFPT1 (IntAct/BioGRID) [PMID 35384245]; GLO1 (IntAct/BioGRID) [PMID 35384245]; GRB2 (HPRD) [PMID 9722576]; GRWD1 (IntAct/BioGRID) [PMID 35384245]; HCK (IntAct/BioGRID) [PMID 23397142]; HMGCS1 (BioGRID) [PMID 19953087]; HSD17B12 (IntAct/BioGRID) [PMID 35384245]; HSD17B4 (IntAct/BioGRID) [PMID 35384245]; HSPA1A (BioGRID) [PMID 35384245]; HSPA1B (BioGRID) [PMID 35384245]; HSPA7 (BioGRID) [PMID 35384245]; HSPG2 (IntAct) [PMID 21596751]; HYOU1 (IntAct/BioGRID) [PMID 35384245]; IARS1 (IntAct/BioGRID) [PMID 35384245]; IFNA1 (IntAct) [PMID 31585087]; IFNA13 (IntAct) [PMID 31585087]; IGF2BP1 (IntAct/BioGRID) [PMID 35384245]; ILVBL (IntAct/BioGRID) [PMID 35384245]; IPO4 (IntAct/BioGRID) [PMID 35384245]; KARS1 (IntAct/BioGRID) [PMID 35384245]; KDR (BioGRID/HPRD) [PMID 10865839, 12796773, 25387128].
FLT1 interacts with KRI1 (IntAct/BioGRID) [PMID 35384245]; KRR1 (IntAct/BioGRID) [PMID 35384245]; LANCL1 (IntAct/BioGRID) [PMID 35384245]; LDLR (IntAct) [PMID 17962812]; LGALS1 (IntAct) [PMID 24529377]; LONP1 (IntAct/BioGRID) [PMID 35384245]; MACROH2A1 (IntAct/BioGRID) [PMID 35384245]; MAGOH (IntAct/BioGRID) [PMID 35384245]; MDN1 (IntAct/BioGRID) [PMID 35384245]; MICAL2 (BioGRID) [PMID 25601765]; MMS19 (IntAct/BioGRID) [PMID 35384245]; MON2 (IntAct/BioGRID) [PMID 35384245]; MRPL41 (IntAct/BioGRID) [PMID 35384245]; MRPS27 (IntAct/BioGRID) [PMID 35384245]; MRPS34 (IntAct/BioGRID) [PMID 35384245]; MRTO4 (IntAct/BioGRID) [PMID 35384245]; MTCL2 (IntAct) [PMID 23063127]; MTHFD1L (IntAct/BioGRID) [PMID 35384245]; MYO1B (IntAct/BioGRID) [PMID 35384245]; NCAPH (IntAct/BioGRID) [PMID 35384245]; NCK1 (BIND/HPRD) [PMID 9600074]; NDUFA4 (IntAct/BioGRID) [PMID 35384245]; NEDD4 (BioGRID) [PMID 19953087]; NOC2L (IntAct/BioGRID) [PMID 35384245]; NPEPPS (IntAct/BioGRID) [PMID 35384245].
FLT1 interacts with NRP1 (IntAct/HPRD) [PMID 10842181, 23452854]; NRP2 (HPRD) [PMID 11278319]; NSA2 (IntAct/BioGRID) [PMID 35384245]; NSUN2 (IntAct/BioGRID) [PMID 35384245]; NUBP2 (IntAct/BioGRID) [PMID 35384245]; NUP155 (IntAct/BioGRID) [PMID 35384245]; NUP188 (IntAct/BioGRID) [PMID 35384245]; NUP205 (IntAct/BioGRID) [PMID 35384245]; NUP93 (IntAct/BioGRID) [PMID 35384245]; OSBPL8 (IntAct/BioGRID) [PMID 35384245]; P4HA1 (IntAct/BioGRID) [PMID 35384245]; PAFAH1B1 (IntAct/BioGRID) [PMID 35384245]; PDCL3 (IntAct/BioGRID) [PMID 35384245]; PDIA4 (IntAct/BioGRID) [PMID 35384245]; PFKL (IntAct/BioGRID) [PMID 35384245]; PFKP (IntAct/BioGRID) [PMID 35384245]; PGF (BIND/IntAct/DIP/BioGRID/HPRD) [PMID 8700872, 9452434, 11069911, 14684734, 20660291]; PHF6 (IntAct/BioGRID) [PMID 35384245]; PI4KA (IntAct/BioGRID) [PMID 35384245]; PIK3R1 (BIND/IntAct/BioGRID) [PMID 7657594, 20805333, 23397142]; PKM (IntAct) [PMID 24606918]; PLCG1 (BIND/IntAct/BioGRID/HPRD) [PMID 9299537, 9398617, 23397142]; PLCG2 (HPRD) [PMID 9398617]; PPAN (IntAct/BioGRID) [PMID 35384245]; PRKDC (IntAct/BioGRID) [PMID 35384245].
FLT1 interacts with PRKN (BioGRID) [PMID 35256949]; PSMB3 (IntAct/BioGRID) [PMID 35384245]; PTK2 (IntAct/BioGRID/HPRD) [PMID 12023386, 23397142]; PTK2B (HPRD) [PMID 11751905]; PTPN11 (BIND/IntAct/BioGRID/HPRD) [PMID 9600074, 23397142, 25241761]; PTPRB (IntAct) [PMID 22016384]; PTPRJ (IntAct) [PMID 12771128, 16893970]; PURA (IntAct/BioGRID) [PMID 35384245]; PWP1 (IntAct/BioGRID) [PMID 35384245]; PYGB (IntAct/BioGRID) [PMID 35384245]; RAB21 (IntAct/BioGRID) [PMID 35384245]; RAB6A (IntAct/BioGRID) [PMID 35384245]; RACK1 (IntAct/BioGRID) [PMID 35384245]; RAD21 (IntAct/BioGRID) [PMID 35384245]; RARS1 (IntAct/BioGRID) [PMID 35384245]; RBM11 (IntAct/BioGRID) [PMID 35384245]; RBM14 (IntAct/BioGRID) [PMID 35384245]; RBM28 (IntAct/BioGRID) [PMID 35384245]; RNF213 (IntAct/BioGRID) [PMID 35384245]; ROBO4 (IntAct) [PMID 23063127]; RPL36 (BioGRID) [PMID 33961781]; S100A9 (IntAct) [PMID 23063127]; SAR1A (IntAct/BioGRID) [PMID 35384245]; SCARB1 (IntAct) [PMID 23063127]; SCGB2A2 (IntAct/BioGRID) [PMID 28514442].
FLT1 interacts with SEC61A1 (IntAct/BioGRID) [PMID 35384245]; SEC63 (IntAct/BioGRID) [PMID 35384245]; SERPINB12 (IntAct) [PMID 23063127]; SERPINH1 (IntAct/BioGRID) [PMID 35384245]; SHC1 (BioGRID/HPRD) [PMID 10749680]; SHC2 (BioGRID) [PMID 9790910, 10749680]; SLC2A1 (IntAct/BioGRID) [PMID 35384245]; SMARCA5 (IntAct/BioGRID) [PMID 35384245]; SMC1A (IntAct/BioGRID) [PMID 35384245]; SMC2 (IntAct/BioGRID) [PMID 35384245]; SRPK1 (IntAct/BioGRID) [PMID 23602568]; SRPRA (IntAct/BioGRID) [PMID 35384245]; SRPRB (IntAct/BioGRID) [PMID 35384245]; STAT1 (HPRD) [PMID 15703780]; STAT3 (HPRD) [PMID 15703780]; STRBP (IntAct/BioGRID) [PMID 35384245]; SURF6 (IntAct/BioGRID) [PMID 35384245]; SVIL (IntAct/BioGRID) [PMID 35384245]; TFAM (IntAct/BioGRID) [PMID 35384245]; TIMM44 (IntAct/BioGRID) [PMID 35384245]; TMC4 (IntAct) [PMID 23063127]; TMCO4 (IntAct) [PMID 23063127]; TMEM245 (IntAct) [PMID 23063127]; TMEM33 (IntAct/BioGRID) [PMID 35384245]; TNPO3 (IntAct/BioGRID) [PMID 35384245].
FLT1 interacts with TRAP1 (IntAct/BioGRID) [PMID 35384245]; TRIP13 (IntAct/BioGRID) [PMID 35384245]; TRMT10C (IntAct/BioGRID) [PMID 35384245]; TRMT1L (IntAct/BioGRID) [PMID 35384245]; UBE2N (IntAct/BioGRID) [PMID 35384245]; URB1 (IntAct/BioGRID) [PMID 35384245]; USP9X (IntAct/BioGRID) [PMID 35384245]; VEGFA (BIND/IntAct/DIP/BioGRID/HPRD) [PMID 1312256, 8621427, 8631822, 9393862, 10543948, 12810700 and 8 more]; VEGFB (BioGRID/HPRD) [PMID 9751730, 10409677]; XPO5 (IntAct/BioGRID) [PMID 35384245]; XPOT (IntAct/BioGRID) [PMID 35384245]; YES1 (IntAct/HPRD) [PMID 12509223]; YTHDC2 (IntAct/BioGRID) [PMID 35384245]; ZNF467 (BioGRID) [PMID 33961781]; ZNF512 (IntAct/BioGRID) [PMID 35384245].